Organism: Homo sapiens
Source: Enrichr library PFOCR Pathways 2023
Set type: genes read from a pathway figure of a published paper
Resource: https://pfocr.wikipathways.org/

Genes (35):
- ANLN (anillin, actin binding protein)
- BAD (BCL2 associated agonist of cell death)
- BCL2 (BCL2 apoptosis regulator)
- BCR (BCR activator of RhoGEF and GTPase)
- CD19 (CD19 molecule)
- DNMT3A (DNA methyltransferase 3 alpha)
- ETS1 (ETS proto-oncogene 1, transcription factor)
- H2-M3
- HLA-G (major histocompatibility complex, class I, G)
- HRH1 (histamine receptor H1)
- KIF23 (kinesin family member 23)
- MGA (MAX dimerization protein MGA)
- MIS12 (MIS12 kinetochore complex component)
- MSN (moesin)
- MTOR (mechanistic target of rapamycin kinase)
- NPNT (nephronectin)
- NRAS (NRAS proto-oncogene, GTPase)
- PLK1 (polo like kinase 1)
- PTEN (phosphatase and tensin homolog)
- PTK2 (protein tyrosine kinase 2)
- RAF1 (Raf-1 proto-oncogene, serine/threonine kinase)
- RBL2 (RB transcriptional corepressor like 2)
- RHEB (Ras homolog, mTORC1 binding)
- RHOA (ras homolog family member A)
- RXRA (retinoid X receptor alpha)
- SMARCE1 (SWI/SNF related BAF chromatin remodeling complex subunit E1)
- SPN (sialophorin)
- STX7 (syntaxin 7)
- SYK (spleen associated tyrosine kinase)
- TDG (thymine DNA glycosylase)
- TDG-PS
- TEX19 (testis expressed 19)
- TSC1 (TSC complex subunit 1)
- TSC2 (TSC complex subunit 2)
- TWF2 (twinfilin actin binding protein 2)

Set: PMC6694253 F3
Study: PMC6694253
